Organism: Mus musculus
Source: Gene Ontology annotations
Aspect: biological process
Evidence codes: IEA electronic annotation; ISO sequence orthology; ISS sequence or structural similarity

Genes annotated directly (1):
- Dnajb2 (DnaJ heat shock protein family (Hsp40) member B2): involved in, ISS; IEA; ISO

Further genes annotated to more specific terms (14):
Dnajb1, Pdia3, Pofut2, Hspa8, Hdac4, Pdcl, Mettl21a, Pdcd5, Naa10, Snrnp70, Grn, Bag5, Pdcl3, Pdia4

GO term: regulation of protein folding
Any process that modulates the frequency, rate or extent of protein folding.
Identifier: GO:1903332
Parent terms: is a regulation of cellular process
Regulates: regulates protein folding
Child terms with annotated genes: regulation of protein refolding (6); negative regulation of protein folding (7); positive regulation of protein folding (7)
